microRNA set: CPNE1
Species: Homo sapiens
Database: miEAA, miRTarBase mature

microRNAs (9):
hsa-miR-1229-3p, hsa-miR-15b-5p, hsa-miR-16-5p, hsa-miR-532-5p, hsa-miR-15a-5p, hsa-let-7d-5p, hsa-miR-378a-3p, hsa-miR-500a-5p, hsa-miR-195-5p
